# ZCWPW1

Organism: Homo sapiens
Source: miEAA, NPInter mature

microRNAs (4):
hsa-miR-208a-3p, hsa-miR-208b-3p, hsa-miR-499a-3p, hsa-miR-135b-5p
